Organism: Caenorhabditis elegans
Source: WormBase development annotations

Genes expressed at this stage: WBPaper00040986 (71):
alr-1, ama-1, attf-4, B0310.2, C25D7.10, C50F7.5, cdc-5L, ceh-16, ceh-21, ceh-32, ceh-41, ceh-43, ceh-6, cep-1, cnd-1, dhhc-10, die-1, dpy-31, dsl-1, eef-1A.1, egl-27, egl-5, elt-1, elt-6, eor-1,
F16B12.6, F21D5.9, fkh-4, gadr-1, ges-1, glp-1, lin-11, lin-26, lin-32, lin-39, lsy-27, mab-5, madf-10, mir-57, mnm-2, moe-3, myrf-2, nfyb-1, nhr-171, nhr-23, nhr-25, nhr-49, nhr-68, nhr-69, pal-1,
pbrm-1, pgp-3, pha-4, R144.3, rad-54.L2, rbm-26, saeg-2, sdz-28, sma-9, sup-37, swsn-7, T22C8.3, tbx-11, tbx-8, tbx-9, tlp-1, tps-2, ttx-3, unc-130, vab-7, zip-8

Life stage: 317 min post first-cleavage Ce
The time period encompassing the 317th minute post first cleavage at 20 Centigrade with respect to Sulston's lineage tree.
Identifier: WBls:0000428
Parent terms: is a occurrent; is a C. elegans life stage occurring during enclosing embryo; part of enclosing embryo Ce
